nutrient uptake: decreased rate (proline)
Saccharomyces cerevisiae S288C, Saccharomyces Genome Database phenotype annotations

Parent terms: is a nutrient uptake: decreased rate

Genes whose perturbation gives this phenotype (4):
- LST4 (Lst4p): unspecified, classical genetics, rate of update decreased >30-fold, due to decreased activity of the Put4p permease PMID:9409822
- LST7 (Lst7p): unspecified, classical genetics, rate of update decreased >30-fold, due to decreased activity of the Put4p permease PMID:9409822
- LST8 (TOR complex subunit LST8): unspecified, classical genetics, rate of update decreased >30-fold, due to decreased activity of the Put4p permease PMID:9409822
- SEC13 (GTPase-activating protein SEC13): conditional, classical genetics, permissive temperature (24°C), rate of update decreased by 20-fold, due to decreased activity of both Gap1p and Put4p permeases PMID:9409822
